ZNF217 messenger RNA (ZNF217 mRNA)
Therapeutic Target Database, literature-reported target

Gene: ZNF217
Synonyms: Zinc finger protein 217 (mRNA); ZABC1 (mRNA)
Class: mRNA target
Function: Promotes cell proliferation and antagonizes cell death. Promotes phosphorylation of AKT1 at 'Ser-473'. Binds to the promoters of target genes and functions as repressor.

Drugs by highest clinical status
Investigative: ISIS 114563; ISIS 114559; ISIS 114531; ISIS 114527; ISIS 114537; ISIS 14548; ISIS 114532; ISIS 114530
